Organism: Homo sapiens
Source: Harmonizome dataset GeneRIF Biological Term Annotations
Set type: biological term
Association: gene-biological term associations from literature-supported statements describing functions of genes
Measurement: association by literature curation

Genes (1162):
MMP15, DNM1L, CDK5, ICMT, XRCC3, ZC3H12A, NEUROG3, IL21, LOX, ADAM17, CD58, TNF, PAFAH1B1, TCF3, HTRA1, PGF, LAMC3, VPREB3, PPARG, BMP7, PAX6, DKC1, COL3A1, NF2, PDPK1,
SLC26A4, EIF2S1, CTSK, CLCN2, SFTPB, XPC, CENPF, ARMS2, FOXP2, IL12B, VWF, CHN1, GALC, PPM1D, CDKN1B, F7, TNC, VHL, GSTM2, MTTP, IGF1R, SELP, SMARCA4, BRCA2, PTEN,
FZD5, GABBR1, SIRT2, PPP1R14A, GUCA1B, STAT5A, AGT, PROC, FCER1A, ARF1, GDF2, P2RX7, ALOX12, EDA, ARNT2, CASR, SYP, CBLIF, XBP1, RIPK1, TLR6, HLA-E, RAC1, KDR, CDH3,
DRD4, FLT4, LHCGR, COMMD1, EGF, DEFB103B, MYCN, NEFL, AR, TFF1, PLN, IL33, LARP7, GEN1, BAD, DSCAM, PRPF6, GIPR, WNT5A, ACAN, TNFRSF8, CYP1B1, TLR10, PNMT, IGHG2,
RNASE3, ABCB1, MAPK14, CYP2C9, PRNP, GRIN2D, COL8A1, NQO1, SCO2, IGF2, AXL, GSTT1, GPSM2, ATXN3, STAT3, CAMKK2, IL6, LCAT, HLA-DRB1, UBIAD1, HLA-DRB6, HMGB1, LEF1, JMJD6, ASH2L,
TNFRSF10B, CLCN7, BTK, CIITA, PTGS2, PROM1, ITGB2, ADIPOQ, OVOL2, NOTCH2, PPARA, EPO, IL22, KLF6, TP53, LEMD3, KIR2DS4, MYD88, CLSPN, DNMT3A, MGLL, SDC1, RYR2, LYN, SNCA,
PIK3CA, F11, MC1R, EME2, NR1I2, AURKB, ITPR1, IL2RA, DEFA3, CD2AP, CNTF, SOD1, KLK7, SEMA3D, THRB, BAK1, UCP3, PTGDR2, ERBB3, IL1RN, GHR, PLEKHB1, CLEC4M, MUC5B, PRKAG1,
IFRD1, SDC4, SRP14, NRAS, COL5A3, NEFH, NCOA6, MERTK, FCGR1A, GSTM1, ETS1, DENND2D, SUCLG1, CYP4F2, SFRP4, IGFALS, TRPM7, MOCS2, TPH2, ELAVL1, CNR2, ST3GAL4, UBE2I, NOD1, HMGB2,
GAD2, BDNF, RAG1, KIR2DL2, IFNA1, HLA-DMA, GJB6, KRT18, DAZL, CAV1, MIEF2, CNTNAP2, MMACHC, MBTPS2, FYB1, GYPB, VCP, MAML2, FOXP3, PDIA3, TMC8, NGF, KCNQ1OT1, RARG, SRCAP,
CEBPB, GRN, PLCB1, CACNA1H, NR3C2, FLNA, MPZ, SNRPE, VGLL3, AGO3, ERBB4, MSH6, PGA3, KHDC3L, MAPT, LEPR, MYBPC3, IL23R, KCNC1, ICOS, MMP7, ACE, AHR, GRIA2, PABPC1,
TRPV4, H3-4, H2AX, CASP9, NKX3-2, FCGRT, JPT1, TGM1, BCLAF1, CACNA1A, SP2, GALT, DSTN, PRRT2, E2F1, LACRT, MAVS, CTCF, CDKL5, F2, CHRNB3, SHH, XRCC5, ITGA7, SMN2,
RANBP2, TGFBRAP1, TTC19, FLOT1, PRSS3, PANX1, MYOC, MAGT1, CD2BP2, RBPJ, HOXA9, LAMA3, FXN, CSF2, HOXA13, WNT3A, TNFRSF1A, LCT, AMH, PTGS1, ACTN4, MME, CCR5, XRCC4, COL4A3,
PLAGL1, PIN1, GNA11, PYCARD, NR3C1, CD151, ECPAS, GATA3, NDUFA13, KNG1, MYO7A, F12, TLR7, PTPN13, KIF2C, HAVCR2, MAPK8, CFH, ABCG1, MC2R, CKAP4, TRAF1, COL4A6, ESCO2, MT-ATP6,
TMC6, TFAP2A, NHEJ1, SP3, NR5A2, NKX2-5, KCNE1, HLA-B, GABRB3, ATP8B1, CD3D, F5, APOC1, SSTR2, AQP4, MEN1, KRAS, PLAT, ACTR2, LDLR, ATP6V0A2, CD38, NCOR2, OXCT1, FGF3,
APC, CD86, FCER2, MVK, CA9, TLR2, FGF23, BMP2, CDK1, CHRNB4, MECP2, POU5F1, LDLRAP1, PLAUR, SERPINA1, B2M, CD1C, BRCA1, IDE, LTB4R, ICAM1, EPOR, GLC1L, PGK1, NLRP1,
GLO1, SLC19A1, ANGPTL3, FOXC2, KIF11, ACKR3, CDK9, FGF2, LCK, MAP2, SLC6A3, COMT, TOMM40, TGFB1, PITX3, LOC643387, CACNB2, CDC25B, SPTA1, TAPBP, MTOR, CD44, OPRL1, CRISP3, MRE11,
UNG, ACAA1, IL7R, CD40LG, NOS3, IFNL3, FNBP1, CTNNB1, CHUK, GABRA6, AP2S1, EIF2AK4, NPPB, LMNA, F9, GATA1, TRIP6, STAT2, PLAU, HIF1A, CD48, HOXB13, EMD, CX3CL1, F10,
ITCH, RELN, SPP1, GSK3B, RBBP5, ROCK1, CHEK2, DNA2, KCNMA1, DAXX, CBFB, ITGB3, STXBP1, SCN5A, INS, ATRX, HBA1, RAD51, NTRK2, IAPP, KITLG, CORO1A, BCL2, TNFSF4, NRG1,
NEUROG1, BID, TRIM28, ATP1A3, ABCB11, IQGAP2, PALB2, APAF1, EPHX1, PTK2, ITGA2B, FOXO3, TH, KIR2DL4, CDC14B, MTR, PRKAA1, STXBP3, MIR183, INHBA, GNAQ, CD37, MUTYH, ST3GAL1, P2RY12,
APEX1, CXCL8, BTNL2, XIST, DNTT, PRSS57, FGF9, ADD1, DRD1, FGFR1, TOP1, PINK1, MMP9, MAGEA1, SELPLG, ATP1A2, ANG, GJB2, PDGFRA, BNIP3L, ADM, CASP7, ILF3, GNAS, JUN,
DICER1, TLR9, CASP8, HBA2, SLC6A4, MPLKIP, OLIG2, ABO, ATP1B2, SCNN1A, PDZK1IP1, MTA3, NSD1, MC4R, TJP2, FDPS, ANXA2, PRKCE, HERC1, SH3GLB1, MMP28, ATP1A1, PMM2, TYR, SLC29A1,
CLN3, PRPF31, IL15, GPR183, MT-ND5, A3GALT2, COL2A1, HBG1, BBC3, CHRM1, DVL3, IFNB1, EGFL6, CDKAL1, SSB, PAK2, MIR126, RTN4, AGO1, PNPLA2, VDR, ALOX5, IL10, MT-ATP8, ABCC6,
IL4, LTO1, IL2, NEB, CD209, CDK2, PRSS1, SMARCB1, BLM, NUDT9, TLR1, CTLA4, CD83, DYSF, CUL5, IKZF1, MMP2, XRCC6, CHRNB2, CLPTM1L, CUL4A, CR2, VPS13B, RALA, PHB1,
GATC, SCGB1A1, CDH1, KIR2DS2, SCN9A, SMAD2, WNT5B, DEFA1, CCR2, MIR196A1, CRP, ERAP1, CDKN2B, SPEN, CYP19A1, NREP, OSGIN1, SLC2A1, PMS2, AGO2, JAK2, TM2D3, IL17F, PAX2, POLR2A,
CALCA, ZAP70, PTPN22, FLG, STAB2, PDIA2, RAD51B, IFT57, ESPL1, SYK, OCTN3, RAPGEF4, PAK1, IFNGR1, MYLIP, NEU1, IGFBP3, BLOC1S2, TPM2, LGI4, FANCD2, FGFR3, TJP1, CD6, XPO1,
SLC45A3, CFL1, IFNG, TNNI3, IL6R, TUSC2, MKI67, F2R, POLQ, NF1, STAR, LMNB1, PARP1, CD1D, CD59, IFN1@, TERT, ACSL4, MCM4, FGF21, MLXIPL, HSF4, ATM, SP1, RECQL5,
MDC1, CCR7, PROS1, RBL1, COL4A5, AVPR2, TOLLIP, VCAM1, IFI30, CYP1A1, FADD, EDAR, RB1, MAPK1, NFE2L2, HLA-A, WNT7A, CDKN1A, EDNRA, CDC25A, SYTL2, SRF, EGFR, PHYH, TLR4,
CYP2E1, LRP1, PTPRE, KLF5, S1PR1, DHCR24, CCL3L1, TGFBR2, FHL2, EGR1, ATMIN, APP, CASP6, STIM2, KCNQ1, CXCL1, CDKN2C, IKBKG, RS1, HEY2, TLR3, MYC, FOXA1, KIR2DL1, CDK6,
TBP, LAMB3, HGF, NOD2, PHOX2B, FHIT, SOCS1, IL6ST, BAX, MIEF1, BRIP1, CYP3A4, HTR2A, HOXA7, GPC3, RAPSN, NEK2, RHPN2, SNAI2, AP1S2, GJA1, NEK1, AMBP, LIM2, OAZ1,
SELE, HRH3, HNRNPA2B1, RELA, DACH1, TP73, PRL, ELL, TXNRD2, GLUD1, IMPG1, KLRC1, LIFR, FUT2, HBB, WDR5, ZNF365, HDAC1, LGALS9, IL2RB, IL11, IDH1, CD28, SGCA, CRX,
HSF1, ID2, APOE, CDX1, ACTA2, VASP, DNPEP, PMAIP1, DGAT1, MITF, CNR1, ADAMTS13, RYR1, CLIC4, BDKRB1, RARB, HSPA1B, PLG, KAT5, SLC17A5, SOD2, LRRK2, BSG, CFP, NR4A2,
TINF2, RBP1, KIR3DS1, RAB27A, MICA, KIF17, CUL4B, CD80, ELANE, TSPAN32, CXCR3, PNPLA3, TERF2, ITGB1, ITGAM, NCF4, SMC1A, CDC73, EEF1A1, GP1BA, MIR369, FLT1, NEWENTRY, JUP, WT1,
PDPN, CHEK1, CD247, DDX25, KRT1, BMPR2, PTCH1, NPPC, TRAF2, AICDA, GABBR2, ITGA5, ERP29, TP63, OGG1, APOBEC3G, BMI1, VKORC1, NGB, ABCC1, EP300, RCN2, MCM2, DNMT1, LGALS1,
PTTG1, SLAMF6, RASSF1, IMPDH2, SDHD, DCK, CACNA1G, SOS1, NOTCH1, CACNA1E, PCNA, NPPA, CREBBP, VSX1, PTH, ANXA8, PEBP1, NIPA2, BNIP3, MOS, GSTA1, DGUOK, PLSCR1, LAMC1, FGB,
PAX8, PPARGC1A, AFP, ORAI1, MLH3, NFIC, DOK3, NFKBIA, ITLN1, NTRK1, SLC4A1, EXO1, ATP6AP2, GRK4, SLC39A4, CAMK2A, PRKCG, HAMP, CALR, LZTFL1, IL18, JAG1, SMDT1, CETP, HOXB7,
GSTP1, FAAH, F2RL3, CYP17A1, COL1A1, BEST1, GAPDH, MAP2K2, APOB, F8, RAD51C, STEAP3, BRAF, KMT2A, ITGB5, COX17, CYP2D6, CEBPA, LMX1B, NLRP3, DMD, BIRC3, HTT, CXCL12, PIK3CG,
RND3, LMO4, MAPK3, MPV17, FGA, PTH1R, KLF2, HTR3A, PHF2, PPP2R1A, IRF3, SETX, FASLG, GRM1, GAS1, TNNT2, CYP7A1, CLCN4, ZFHX3, KCNJ3, LPL, ANGPT2, IDH2, CD40, SUPT16H,
HDAC11, AURKC, GABRG2, HFE, LPA, TNFSF10, HEY1, CD274, PBX1, RHOA, ILK, PDGFB, KCNH2, BHLHA15, NT5E, WRN, ERBB2, DHX9, AIRE, SLC40A1, GKN2, IL7, THNSL2, CLN8, KCNA5,
PDLIM7, GAB2, PSEN2, BANF1, AXIN1, PGR, CDK4, NPR2, MET, UCP2, LARP4, PASK, DEL22Q11.2, CCDC6, CRBN, ESR1, IL1B, PLCG2, BST2, JAK1, ROR1, TSC2, FYN, ARG2, PCSK7,
C5, SPARC, MDM4, CD1B, TRPC1, HOXC8, C19orf12, TNFRSF11B, IMP3, ABCG2, NGFR, HLA-DQB1, CREB1, MBL2, CFTR, KLHDC8A, GJB1, AURKA, IKBKB, GEMIN5, KCNC2, HNRNPLL, EGFL7, SLC11A1, MLH1,
EVL, LARP6, CYBA, ACTN3, MUS81, TSHR, COL4A4, CHRNA3, CD22, DDR1, COL8A2, SLC23A2, SKP2, GZMB, WAS, COL6A1, STIM1, MTHFR, KDM4A, FMR1, CFLAR, MCL1, CACNA1C, ITGAV, SMN1,
SIRT1, MSH2, IGHMBP2, SOST, SERPINA12, PELP1, TNFSF11, PFKM, CD34, CBL, RIMS1, ATP1B1, ALPL, CSNK2B, ARNT, RETN, PKD2, NUP88, RANGAP1, CD55, ABCA3, HLA-C, PRKAB1, TAF6, CXCR4,
SSRP1, BTN2A1, CD46, RUNX2, AKT2, CD9, HESX1, RIGI, AIFM1, MUC4, NFATC2, DES, DMP1, LAMC2, POMC, CDKN2A, ESR2, CTSZ, MIR145, NFKB1, PLA2G1B, HBG2, EIF2AK2, MEFV, MDM2,
PML, SMAD4, APOL1, ACTR3, LTA, ENAH, BDKRB2, IFNA2, PYGM, GDF5, BCL2L11, MIRLET7A3, AIP, APOA1, HSPA7, CA1, HOXA10, DDB1, IL17A, NAPSA, KIR2DL3, TNFRSF1B, SFN, PRTN3, GSTO2,
CD1E, CDKN1C, TET2, BCAS2, URGCP, ABCC2, PPARGC1B, LEP, ALOX15, PYY, FGFR2, ALK, NR1H3, EPAS1, VEGFC, FBXO5, SSTR5, EDN1, NLRP7, COL6A2, EPCAM, NUCLEOLIN, OGN, LIG4, PKD1,
IQGAP3, SBDS, RBP4, CAPN3, GHRL, LTF, TRAF6, MEF2C, SRC, SERPINA2, NPM1, BIK, CASP3, DSCAML1, KIT, TGM2, PTPN11, ANXA5, PRKCD, EZR, SERPINE1, HRAS, AKT1, SIGLEC5, DIO3,
RET, FLT3, SH2D1B, PDGFRB, STX4, MALT1, VEGFA, IL12A, CAPN10, LGALS3, TCF7L2, PSEN1

Gene list: absence
